GO term: outer mitochondrial membrane organization
Species: Rattus norvegicus
Database: Gene Ontology annotations
Description: A process that is carried out at the cellular level which results in the assembly, arrangement of constituent parts, or disassembly of the mitochondrial outer membrane.
Identifier: GO:0007008
Synonyms: outer mitochondrial membrane organisation
Parent terms: is a mitochondrial membrane organization
Child terms with annotated genes: protein insertion into mitochondrial outer membrane (6); mitochondrial outer membrane translocase complex assembly (1); mitochondrial outer membrane fusion (1)
Aspect: biological process
Evidence codes: IDA direct assay

Genes annotated directly (1):
- Bax (BCL2 associated X, apoptosis regulator): involved in, IDA PMID:12460673

Further genes annotated to more specific terms (7):
- Nme3 (NME/NM23 nucleoside diphosphate kinase 3)
- Mtx1 (Metaxin 1)
- Tomm70 (translocase of outer mitochondrial membrane 70)
- Samm50 (SAMM50 sorting and assembly machinery component)
- Mtch2 (mitochondrial carrier 2)
- Bid (BH3 interacting domain death agonist)
- Mtch1 (mitochondrial carrier 1)
